Gene set: Chilblains
Species: Homo sapiens
Database: Harmonizome dataset DisGeNET Gene-Disease Associations
Link: https://www.disgenet.org/browser/0/1/0/C0008058
Set type: disease
Association: gene-disease associations curated from genetic association studies
Measurement: genetic association by data aggregation from genome-wide association and other genetic association studies

Genes (12):
TNFSF15, RNASEH2B, TREX1, IL3RA, IFIH1, RNASEH2C, RNASEH2A, ADAR, SAMHD1, RTRAF, TNFRSF8, EIF2B5
